# Weill-Marchesani syndrome

Organism: Homo sapiens
Source: Enrichr library Jensen DISEASES
Set type: genes associated with a disease
Resource: http://diseases.jensenlab.org/

Genes (13):
ADAMTS10, ADAMTS13, ADAMTS17, ADAMTS20, ADAMTS6, ADAMTSL4, CYLC2, FBN1, FBN2, FBN3, FYRD1, LTBP2, PAPLN
